Cranial Hyperostosis
Homo sapiens, Harmonizome dataset DisGeNET Gene-Phenotype Associations

Excessive growth of the bones of cranium, i.e., of the skull. (Human Phenotype Ontology, HP_0004437)

Link: https://www.disgenet.org/browser/0/1/0/C1832451
Set type: phenotype
Association: gene-phenotype associations curated from genetic association studies
Measurement: genetic association by data aggregation from genome-wide association and other genetic association studies

Genes (10):
CA2, GJA1, HGSNAT, LRP5, PIK3CA, SOST, THOC2, TNFRSF11A, TNFRSF11B, TNFSF11
